# frontotemporal dementia and/or amyotrophic lateral sclerosis 7

Organism: Mus musculus
Source: Alliance of Genome Resources disease annotations
Evidence codes: IEA electronic annotation

A frontotemporal dementia and/or amyotrophic lateral sclerosis that has material basis in heterozygous mutation in CHMP2B on 3p11.2.

Associated genes (2):
- Chmp2b (charged multivesicular body protein 2B): implicated via orthology, IEA based on CHMP2B (Hsa)
- Chmp2a (charged multivesicular body protein 2A): implicated via orthology, IEA based on DID4 (Sce)

Identifier: DOID:0111227
Synonyms: ALS17; ALS17 (FORMERLY); amyotrophic lateral sclerosis 17; AMYOTROPHIC LATERAL SCLEROSIS 17 (FORMERLY); amyotrophic lateral sclerosis type 17; CHMP2B-RELATED
Parent terms: is a Frontotemporal Dementia and/or Amyotrophic Lateral Sclerosis
